Gene set: KLF1
Species: Homo sapiens
Database: Harmonizome dataset JASPAR Predicted Human Transcription Factor Targets 2025
Description: Kruppel-like factor 1 (erythroid). This gene encodes a hematopoietic-specific transcription factor that induces high-level expression of adult beta-globin and other erythroid genes. The zinc-finger protein binds to the DNA sequence CCACACCCT found in the beta hemoglobin promoter. Heterozygous loss-of-function mutations in this gene result in the dominant In(Lu) blood phenotype. [provided by RefSeq, Oct 2009] (NCBI Entrez Gene Database, 10661)
Link: https://ncbi.nlm.nih.gov/gene/10661
Set type: transcription factor
Association: target gene-transcription factor associations predicted using known transcription factor binding site motifs
Measurement: association by computational motif search

Genes (2500):
SYCE3, CPLX1, LEPROT, TAF4, ARRDC1, GSDMA, IGLON5, PPP2R5C, GAREM2, TTLL8, LMBR1, R3HDM4, TMEM240, TVP23C-CDRT4, BSG, RFLNA, CAMK2G, TESMIN, MRPL23, ZNF512B, HIPK2, NOVA2, BAIAP2L1, PKDCC, PASD1,
ZXDC, UBE2L5, ASMTL, WDR45B, CLMN, KCNH8, CCDC110, SRMS, MAP3K15, GRID1, PLXNB2, CPTP, ADCY8, RORA, ECHS1, ZBTB7A, TRABD2B, BHLHA15, CCDC188, CELF6, PPAN-P2RY11, SLC45A4, CCDC92B, KIFC2, NETO1,
PTPRH, ADNP, ZFP41, PLPPR3, PRDM15, CARD19, PMM1, KREMEN2, CUEDC1, NXN, SPNS1, PPP2R3B, KCNQ1, GDNF, UPP2, RNASE7, ALPL, SALL1, INTS11, BCORL1, QTGAL, MEX3D, PHRF1, GRIK5, CLSTN1,
TRIM17, COMMD3-BMI1, RUNX1, TMEM253, GRTP1, ZNF579, DNMT3L, RNF213, NR1H2, AGRN, GSDMD, LHFPL3, ZFP28, CARM1, SALL3, LRIG1, MGAT4B, PHF7, JPH4, ZBTB7B, ZNRF3, CYB5R1, IQUB, KCNJ10, LTBP3,
RBPMS2, LRP5, TMEM132C, RNASEH1, TGIF2-RAB5IF, GOLGA6L1, MRPL41, CACNG4, SMURF1, KAT6A, MAGEA2, POLR1D, ZFPM1, F8A2, CSNK2A2, PRKD2, TIMP2, PIWIL1, CCDC112, RNF208, ARPC4-TTLL3, ACVR1, ARPIN-AP3S2, DOK7, HID1,
PLPP2, STK39, NOC2L, SLC22A31, TSPYL2, PLCXD1, METRNL, CACNA1B, MAP4K2, PXDN, FBXL4, MAGEA9B, DIRAS1, PRDM16, SPAM1, NR2F6, BRD1, CTCFL, IGF2BP2, AXIN1, NAT16, SGSH, SKIL, LRRC73, FAM78B,
MLLT1, PRAME, CAPZB, SCO2, CD99, SLC6A8, KIF12, SACK1G, SUMO2, MACF1, PDZD4, BACH2, FXYD6-FXYD2, LY6H, SLC25A23, USP34, CAMK2N1, CDKN1C, ZNF618, KCNK9, CACNA1H, CSAG3, MLXIPL, CNIH3, CCNI,
TCEA2, CUL3, MAP3K21, CHMP1A, SPATA33, TMEM276, SF1, F8A1, CAMK2N2, SAMD14, REV3L, MXD4, PIANP, KMT2C, ATP6V1E2, PPP1R15B, ARSA, KCNQ2, SAMD1, SLIT3, SOX18, FAM174C, EPHB4, FASN, CRB2,
MTUS2, FNDC10, FA2H, SMIM24, RANBP9, APCDD1, RFNG, ENAH, FBXO2, SLC66A3, SOWAHC, COX20, PDLIM7, LMNA, BMP8B, SRCIN1, STUB1, CDC42BPB, CARD11, MAGEA10, EPHA1, MIER2, TUT4, PRCD, SHANK1,
ZFR, CHML, GOLGA6L24, WEE2, DENND11, SMIM10L2B, AKT3, PKMYT1, BMP1, CRHR1, ZCCHC14, TSPY10, NUDT14, RGS9BP, RGS11, ZNF319, DPYSL4, PINX1, GNG8, ARSD, NACC2, TMEM164, CYS1, ATXN2, GOLGA6L6,
DUSP8, FOXH1, ST6GALNAC4, FBXO11, PPP1R16A, SLC25A29, FYN, STX1B, CACNG8, PTPN12, SMIM29, SATB1, KAT2B, GIGYF1, NAA38, DOC2B, SYNC, FCHSD1, SCT, SLC2A4RG, TEAD3, KLF3, UCMA, SEPTIN10, CERS1,
ANKRD9, MEX3A, SLC25A1, PLD5, VGF, CANT1, PRICKLE4, ZBTB44, PODNL1, AGO2, B3GAT1, RNF103, PRRX2, ATRNL1, GRIFIN, GABRD, TBKBP1, ETF1, MAGED4B, KDM2A, PDE8B, CBX7, DRD4, CEP72, CREBBP,
NELFA, MSI1, ANKH, MPP3, SLC66A2, UBTD2, SLC39A13-AS1, C1RL, GOLGA6L2, NPHP3, AUTS2, VAMP2, ZNF865, WWC3, POU4F2, MMP24OS, EIF4G3, EZR, DIP2C, SLC5A3, CTNNBIP1, CDH23, JAZF1, SCMH1, KIF26A,
TBC1D10A, TSC22D1, LIN28A, TGFB1, JAKMIP1, PURG, WRN, SLC12A7, B4GALT5, DBNDD1, CHEK2, FOXC1, TRAPPC3, PKN1, FGD1, CHD6, ARHGAP22, SND1, PSME2, MSRB2, KLF12, TRAF3, H4C15, UBL4A, NPRL3,
HERC4, SPRN, NT5DC3, SPATC1L, IGF1R, OAZ2, FOXF1, MFHAS1, PARD3, HP1BP3, N4BP2L1, SHISA7, PDE9A, PPP3CB, PRKX, PARD6G, INAFM1, CYP46A1, SMAD2, SPATA6, NR6A1, FOXF2, RREB1, PLCD3, ZMYM2,
ZSWIM9, CNNM4, CAMTA1, DNPEP, STON1-GTF2A1L, EFNB2, ARHGAP12, NEMP1, LPCAT1, RIMS4, SHKBP1, LRRC37A3, ANO1, MEIS3, NRARP, CLCF1, ZYX, RNF228, SMIM44, SLC25A6, GAS6, BRAF, GATAD2B, GABBR1, ELOVL1,
POU3F2, GAS7, ASTN1, PTPRT, RNF38, SLC8A2, KLF16, MED13L, ANO7, ZIC5, TBC1D10B, LRRC4B, TP53I11, CACNB4, GATA2, NCS1, UNC13D, CHD3, EPN1, AURKAIP1, KIF13B, TPSD1, POU6F1, PPP1CA, TRIB2,
TRIM62, B4GALT1, ZBTB21, ELF4, IRF2BP2, DYNC1LI1, IFNGR2, ENTPD8, ADAMTS2, CCKBR, HIF3A, YPEL3, MMS19, FBN3, SHC2, SMURF2, APBB2, GDPD5, CORO1B, GDF7, TSHZ3, MAPK9, ARHGDIG, PKP2, ZNF395,
PRKCA, ZC3H12C, GALNT9, SDC3, PDGFB, TEX9, NKX6-2, SMG6, ACKR4, VENTX, AFF4, ZNF160, GOLGA6L10, ZMYND19, IRX2, ZBTB20, TFAP4, LNX1, TRNP1, TMEM40, DLGAP3, PUS1, ADCY7, UBA3, SYP,
KLHL17, PBX2, MMGT1, COL20A1, PREX1, KHDRBS3, PID1, DEGS2, NRAS, NECAB2, KLF4, KLHL25, TFPI, TMEM121B, NHSL1, RASA2, HOMER3, CNRIP1, NTF3, TMEM259, PFN1, ENPP1, CSMD2, LMNTD2, NUP160,
GOLGA6L26, NCKAP5L, CXXC4, VEZF1, PUSL1, ATP8B3, DNAAF9, CDHR5, RGS19, OPRL1, RNF170, ZBTB34, BBLN, PALM, LHX4, EML3, USP25, MYO19, BRAT1, GOLGA2, INSYN2A, P3H3, PPDPF, ZFYVE28, BACE2,
RASIP1, CHRM4, FLNC, SESTD1, NOVA1, PWWP2B, SLC18A3, NGFR, EN2, EGR3, GLUL, BCL11A, SLC2A1, TOX2, VPS37C, COX7A1, EPS8L2, B4GALNT3, SERPINF2, TNFRSF12A, RHBDL3, CASKIN1, UAP1L1, POU2F1, TMEM163,
KIF3C, LLGL1, PABIR2, GPC1, EOLA2, KRI1, BOLA2B, TTYH3, GPSM1, PDZD2, RTN2, NECTIN2, TPT1, TRPM5, ECI2, PLA2G12A, ZBTB25, ROCK1, MYL11, TULP4, GAMT, RING1, DPF1, HOXD13, CAMK1D,
ULK1, LDOC1, AMMECR1L, FAM193A, ZBTB24, STRN, RASA4B, SPAG9, PATL1, AGAP1, PRSS27, ATP13A2, CACNB1, FZD2, KLK8, BEAN1, KCNK3, GNG4, PANX2, RGMA, CD99L2, CD164L2, HLA-DMA, USH1G, DOCK6,
ACBD4, TXN2, AP5B1, ARHGEF25, RTL6, PDGFC, SAE1, CCSAP, RABAC1, GSG1L, EPS15, TNFRSF13C, TPBGL, SLC6A20, SUSD3, CRTC3, DENND5B, CHKB, CEBPA, GAL3ST3, SLC9A5, SBNO2, MEF2D, TRIP6, ARHGAP9,
NOG, PHF21A, ENTPD2, ADRB1, RAI2, PRKCSH, KIF21B, SLC66A1, DUSP16, LRRC10B, ZNF7, IHH, TBC1D5, UBR5, CSTB, PDPK1, STK24, CPLX3, SEMA3F, FLII, SNTG2, FUOM, GOLGA6L7, CDK2AP1, MEIS2,
TOB2, SYCE1, GNAQ, ESAM, CASTOR1, CLYBL, NOL4L, GPR137B, MAX, FAM131C, POGZ, CCDC92, DNER, NYNRIN, JAG2, MARCHF10, SH3GLB2, NRTN, TWSG1, RPS6KA1, ARHGAP23, PSIP1, VSTM5, DRAP1, CCNF,
WDR47, GREB1L, MTSS2, RASA4, SNTA1, HOXD10, ZNF347, EIF4EBP1, PPP2R2C, NDST2, TTC7B, MMD2, KDM7A, SRRM3, NSMF, UTP18, GPRIN1, PRICKLE1, MAN1C1, NANOS1, RFX4, VMAC, MLLT6, KANK2, SEC14L5,
FBXL20, NPHS1, PTGES2, SACK1F, TMEM150C, NECTIN1, ALX3, AP1G1, ANKS1B, FAM120C, GOLGA6A, NELFB, KPNA3, CASK, PYGO1, INSYN1, RHOT2, KCTD1, FOXE3, GNB1, PAQR5, ASPNAT, TCF3, ABTB1, UBE2Z,
SNAI3, RAP1GAP, ST6GALNAC2, CIB2, IDH3A, JMJD7, JMJD7-PLA2G4B, CCDC102A, LRFN1, MBOAT2, RAB1A, CERK, ERBB3, SCN5A, LZTS1, SPRED2, SOX17, LY75-CD302, PPP4R1, DPY19L1, HCK, CBLN3, FBXO41, CABLES2, SPPL2A,
HRURF, LOXL4, KCNE5, CRMP1, DHRS1, SOX11, STAG3, C2CD4C, MED26, ADRA2B, ZDHHC13, RTL5, WNT4, CDPF1, KCNMB4, PEMT, SCD5, MOB3A, KCNK12, CRYZ, TYW3, MAGED4, ARHGEF17, ZKSCAN2, HNRNPF,
ONECUT3, NALF2, ATP11B, LINC02893, DENND10, ZNF611, SYNJ2, PPP1R18, ZNF367, ATP5ME, ATXN7L3, CDC25B, MAFK, ADAM12, NR1D2, IFT25, KCNC4, CSMD1, PIKFYVE, PTPRJ, PLEKHA7, ZFP36L2, SLC35E4, PAFAH1B3, AFG3L2,
TMEM65, ZNF516, ERFE, LRRC14, TELO2, MLLT3, TERT, SLTM, SCRIB, PABPC1, DLL4, RTN4RL2, EEIG1, ELAPOR2, UBE2J2, ERVMER34-1, MARCHF4, SEZ6, DRC4, IL11, SEPTIN5, FAM110A, PRKD3, ZNF761, FBXO33,
FOXA2, RAD21, GPR146, MCF2L, ZDHHC21, RND2, NATD1, CDH24, DYNLL1, PRPSAP1, GRM2, FSCN1, KCNG2, CACNA2D1, SMARCC2, CFAP99, RASGEF1A, GSE1, FAM50A, LAMA5, GNA13, ZNF385A, CAMSAP1, ZCCHC24, BARX2,
DPP9, MCAM, SLC7A1, ORAI3, BRINP1, HEG1, TARS3, JPT2, SGPP2, F8A3, TSPAN32, MCL1, TRAP1, MESP1, ARHGAP36, CCN2, DIAPH1, PLAGL2, EFNA2, DNAJC22, LAG3, IQGAP1, WWP1, PTPMT1, SEMA4D,
ERN1, INPP5F, CACNG7, RPL7, FOXO1, DVL1, PAH, AMIGO1, ECHDC3, CRIM1, CHSY3, EPHB2, KCNV1, KDELR2, JUP, PAXIP1, RASSF2, PHF12, HES2, NADSYN1, ALOX5, VANGL1, WDFY1, IL17RC, FZD7,
ANKRD10, PFKL, MXRA7, SQSTM1, C2CD2, YARS1, DLX2, TSPAN2, LRRC24, PRKAA1, EPHX3, MARVELD3, FGFR3, SMIM7, XKR6, SSH2, ASPHD2, MROH1, CEBPB, RNF157, AFAP1L1, ASPHD1, FOXM1, TULP3, SLC16A11,
KLK6, PLXNA3, ARHGEF4, KLK1, BAIAP2, EXD3, NOXA1, SELENOO, HNRNPL, NUTM2E, ZNF296, VEGFC, SH3BP2, KCNIP2, SPRY4, CKB, CEBPD, CENPB, PRKN, PPP6R1, TSPAN17, UBE2Q2, ANKLE2, FLYWCH2, KLHL13,
MCM7, MYH9, PCDHB16, MAFA, KDM6B, TUBB4A, CBX2, BRD7, HIC1, LGALS7B, TMEM50B, PLEKHN1, AMDHD2, NOTCH2NLB, VAT1, UNC5C, KIAA1549, RGS12, AKR7A2, FBXL13, RILPL1, XYLT1, ZNF362, TAFA5, FLVCR2,
VAX2, TWIST2, HMCN2, SS18L1, NTSR1, WASL, ASCL1, CSAD, NRP1, SETBP1, TNFRSF11A, HCN4, VARS1, GJB6, CAMTA2, BRMS1L, KCNK1, DPP4, TPPP, TRMT1L, SLC16A2, DLG5, SYCN, CDK9, ITM2C,
WIZ, PIP4K2A, TMEM38A, SRRM4, PDLIM4, REV1, AK1, LNX2, XPO5, BEND7, RAB6B, PTGR3, ADGRG2, BSPRY, POPDC1, TMEM151B, ZNF232, MTURN, EGLN1, ATP5PD, MRPS6, ZNF652, POFUT1, AZIN2, CD177,
MMP28, DEAF1, MAPK15, RIPK2, NOTCH3, ADCY2, PITPNM2, NOP9, GREP1, SH3D19, TFAP2C, SCAF4, PAQR4, NPAS2, EEF2KMT, ZBTB46, ANKRD65, MED14, NECAB3, AADACL3, GNG7, SALL4, KNDC1, EHMT1, SYDE1,
UBTD1, TET3, RNF126, MAPK1, H3C13, MEIS1, DLGAP4, RIMS3, MDK, MARCKSL1, PIAS4, MYB, MED6, FKBP8, PEDS1, HEBP1, SLC27A4, CRTAC1, TLE1, PMEPA1, RBMS1, PRPF40A, TLE5, PNMA6A, BRD3,
TKT, ENOX1, WASF1, IDNK, BCL9L, FAM20B, SKIDA1, MAN1A1, AGTPBP1, KLHL32, MBD6, MAGEA6, PPFIA3, BEGAIN, TXNDC16, SCAF1, ZDHHC12, EBAG9, ZNF384, DDX59, MPST, BAD, FZD10, ATP2A1, FOXI3,
ADGRB2, IQSEC1, SSTR3, CLIC3, CSPG4, GCGR, MKRN1, ZFAND3, TSPAN14, CUX1, KCND1, CISD3, PSCA, CFAP418, TMEM47, WNT11, NTRK3, GLRA1, RHBDL1, ZNF704, RIBC2, SMC1B, PCDH10, TPGS1, MN1,
HPN, TRAF6, RAG1, TMEM161B, TBPL2, CXCR4, DHX58, RFX3, ZNF703, CLBA1, FOXP1, DENND2D, MARCHF11, HAPLN4, PRPH2, ZNRF1, MYEF2, SLC12A1, TMEM131L, MMP11, TANGO2, ATP8B2, CELSR2, SEMA6B, SLCO3A1,
DYRK1B, APBB1, UTF1, PJA1, ERICH1, PIAS1, CHRNA3, DCTN2, PUS7, EGFL7, ZBTB12, SH3RF1, MAP3K3, NPPC, TMEM255B, NPY4R2, CABP7, SMAGP, RAB5C, ASAP1, AK8, H1-0, PIERCE1, ADCY5, MAST3,
ADAM10, AIF1L, NPTX1, STRN4, TMEM134, HS3ST2, GLDC, GFPT2, SLC34A3, CDC42BPG, C1QTNF5, DECR2, MMD, LRRTM1, HOXB4, ST3GAL2, ASF1B, SOX5, VILL, NR3C2, ADAMTS5, CCDC42, DOK5, NUDT8, SRXN1,
STUM, ZNF511-PRAP1, MAPK11, KCNA4, ZNF888, RAP2A, RASGRP2, HYI, HNF1A, FAM228B, STARD9, FIGLA, TCTA, CADM4, INHBB, ANKRD52, ING3, ARHGAP8, UQCC5, RAPGEF2, ADAMTSL5, RAB22A, CALM3, EFHD2, STKLD1,
HES5, SCN1B, TIRAP, DNAH3, SUSD4, NKX2-8, SMG1, PLEKHM1, DOCK9, EVA1B, COBL, ACTC1, HOOK3, RAB6A, ALPK3, TMEM275, ZFTA, CYP26B1, XPO7, USP48, KEAP1, DNMT3B, SP3, SH3KBP1, UQCR11,
CACNA2D4, ETNK2, PROC, CCDC122, SPPL3, GOLGA8G, ADGRL1, LILRA6, METAP1, HMX1, PLXND1, PLPP1, EEA1, CYFIP1, SERTAD4, KIAA1755, GALNTL6, HS2ST1, NUAK1, ZNF83, SENP5, ILKAP, CELSR1, HSDL2, ZNF48,
USHBP1, TCF24, MAP4K5, WNK4, CHCHD10, RHOXF2B, TPRG1L, WDFY3, TTLL10, ASB10, CNMD, RDH10, CDAN1, VOPP1, ARHGAP32, SRPK1, PGM3, TP73, BRD10, SEMA5A, CEP131, ABCC8, PGBD5, C5, ZBED4,
PRR18, TBC1D25, PRR5-ARHGAP8, TAOK2, PDXK, PLD2, PPM1J, PLA2G15, SLITRK3, VSTM2L, OPRD1, TPM2, POC1B-GALNT4, KDSR, NKX2-2, KCNH4, ABCC4, BEX2, RNF19B, ITPK1, LGALS1, FAM47E-STBD1, LPIN2, MAFB, TP53INP1,
ALPP, MATN4, XPO6, SH3PXD2B, TOB1, RNF103-CHMP3, ZC3H7A, FBXL16, B4GALNT1, ARVCF, MPND, SLC39A7, NLGN2, TNNI3, FZR1, MFGE8, ARHGAP42, HOOK1, ZSWIM6, AHCYL2, NCOA3, SURF1, SLC25A37, SEMA7A, RAB28,
MVB12B, USP39, MYO1E, WHRN, BACE1, TTLL9, DUSP15, GINS1, ABHD12, WT1, NPTXR, TNIK, FAM131B, MINDY4, NXPH3, REEP4, CDYL2, SP4, GNAZ, DPEP3, WSB2, PPP1R14B, PIGP, MPG, IQCC,
MGRN1, KCNK15, MTCL1, COL18A1, HRH3, RNF152, LBX1, PABPC4, RIIAD1, ZNF853, H1-10, GRIN2B, ADGRA1, PLEKHH3, OPA3, WDR86, GMIP, PPP4R2, SFRP1, GREB1, CMIP, FXYD7, CLDN3, INTS12, SRGAP2B,
GRSF1, ANAPC2, SYT15B, PTPRCAP, ABHD6, REEP6, CADPS2, MRGPRE, PTPN9, RARRES1, RBMXL1, KYAT3, AKTIP, FZD4, AGPAT2, SNX6, CCER1, STOX2, NKD1, HPCAL4, P2RX2, PPP1CC, RMC1, D2HGDH, ACRBP,
ZCCHC10, VPS18, HMG20B, NCOA6, SERTAD2, GPM6B, HSPA8, TRMT61A, NME3, PTPRD, IRX5, POTEJ, KDM4B, RGL2, BNIP3, EGLN2, CIMAP1B, PKIA, LOC390937, CCSER2, KRTAP10-2, DSEL, MMS22L, XKR5, PTGIS,
BLTP3B, DBN1, NUP62, SBNO1, BEND4, FRMD5, TASOR, SOX8, LY6G5C, TTC6, NDRG3, BCAS4, SLC39A1, OAF, FIZ1, TRIM24, KCNQ4, NT5C3B, IFNLR1, VWA1, APIP, PPIA, ZDHHC23, HDAC5, EMP3,
LRCH4, ITGA2, TTYH2, GCSH, MYO5B, SAMD11, LRRC32, PTK7, BEND5, LMAN1, GNL1, L1CAM, SUV39H2, VCY, PRSS12, LRRC20, S100A13, KIF1C, FRMD1, FOXJ2, CCNK, YPEL5, KANSL1, STOM, SEZ6L2,
SCUBE1, ATL3, TMEM221, NLRP3, IQANK1, PHOSPHO1, GPR12, ARL8A, POTEF, SRSF12, RPS6KL1, GBX2, ITGA3, RASEF, GRK5, SOAT2, KSR1, ZMIZ1, NKAIN1, MOSPD1, GOLGA8R, GOLGA8O, SH3BGRL, BRWD3, CDH4,
RASAL1, RASA3, PLK3, NCOR2, BAIAP3, MYDGF, COL22A1, HS3ST6, NPC1, NALCN, FHOD1, PKNOX2, KRTCAP3, RECQL4, GATA5, BHLHE23, PAQR9, TADA3, ADCYAP1R1, SDK1, HSDL1, DNAAF1, SSTR4, ENTPD6, RARG,
B3GAT2, TEDC1, NFATC1, NTN4, YPEL4, MDGA2, SKAP1, WDR53, VAV3, MRPS34, HR, SPINDOC, DHX34, LRBA, CTXN1, CDC37, PSMA7, CLCN2, RRP36, ACAA2, RBM15, EVC, SLC49A3, TNRC6C, ERBB4,
NEDD4, STXBP5, HMG20A, ZNF318, PRTFDC1, NOTCH1, CIRBP, BCL7B, GARIN5A, IRS2, APOA1, SHISA8, ATP6V0C, UBAP2, KCNB2, AJAP1, TIMM29, ELOF1, KLF2, MOCS1, PNCK, GLS2, PLEKHG4B, CCNL2, MIA3,
RSPO4, DNAJC30, DNAJB14, BEND6, NRG3, DNAJC5, RNF144A, ABCA2, KLHL29, ABR, EPHB6, CD248, RNF122, ZSWIM4, CHKA, AP3D1, PTGDS, MCFD2, COL24A1, BCL2, PHF21B, RAPGEF5, HS3ST5, ASGR1, RNF145,
SLURP2, ABCB9, TMEM263, PIAS3, KANK3, KCNB1, CARNMT1, H2AB2, CACUL1, RASD1, KSR2, CHST2, PATZ1, GRHL1, GPATCH1, AAMP, PFN4, VPS37D, ARRB2, TESK1, FOXD1, NDUFB2, CAMK1, SMIM38, AXL,
ARFGEF1, COX17, IER5L, SYDE2, SIK3, SUSD2, PSD2, NEDD4L, TRAPPC9, PRR5, ALKBH2, FBXL6, DENND3, THEMIS2, SAPCD2, ESPN, ANKRD62, ADAMTS9, CASZ1, KHK, MRPL11, LONP1, CNOT6L, RGS7, TMTC2,
STRN3, ALCAM, CRYL1, CAMSAP2, TMEM245, PPEF1, BRF1, ZNF492, POLD1, INPP5E, SAMD12, PRXL2C, LRRC38, CKS1B, CYBC1, TRIM65, ATP2A3, MMAB, MAP4, ACTR1B, CRAT, DCUN1D5, ARHGEF1, OLFM2, MBTD1,
KIF26B, RBM38, IMPA2, TPTE, WDR77, GRB14, CD8A, REPS2, CBX6, PKNOX1, SNX22, RSF1, PELI1, FRMPD1, TMEM220, TRIM67, PEDS1-UBE2V1, CHD1, KLK13, KCNH6, IRX1, APRT, PHF20, BID, TNNI2,
MIEN1, HAPSTR1, SLC52A2, ACOT7, BAHD1, RHEB, DDTL, ZNF653, ENTREP3, RETREG1, PIGZ, CDK5R2, LATS2, RPL22, SYNCRIP, PDIA2, TDRP, ARPC5, TMEM44, PTMS, FAM90A17, FAM90A16, FAM90A9, FAM90A8, FAM90A18,
DESI2, LGI2, KRABD3, BAMBI, PPHLN1, YAF2, CENPT, PKD1, ESYT3, NUBP2, MZT2A, GARRE1, PLTP, ANKRD13B, ATP6V0A1, SLC25A21, CMTM4, TVP23A, PEAK1, ODAD1, RPL15, KLF13, GSC2, PEG10, SGCE,
GAB3, MGAT5B, CARS2, GOLGA8K, SHANK3, INO80, ARAP3, SEPHS1, CBFB, UCP2, INSM1, RIMS2, AFDN, DPYSL2, GNB2, ADAM8, NCMAP, IGFBP6, GPR153, INCA1, LRRC45, PPP1R3G, TONSL, ELFN1, REM2,
LIF, RNF223, TMCC2, MATN3, NPIPA6, WDR1, MYO1D, FOXN4, TMEM187, TMEM9B, LIX1L, AP1S2, RC3H1, MSANTD3-TMEFF1, SURF4, CACNA2D2, TMEM278, SFRP2, ATP8A1, CPNE5, ERLN, GPR50, KIAA0930, CDC25C, BCL7C,
LINGO3, ITGA5, PSTPIP2, VPS54, HS3ST4, LGALS12, THAP12, GVQW3, TTL, HAUS7, MYLIP, CMBL, MYZAP, MTCH1, LIN9, FAM3A, SLC45A3, C2CD5, RGCC, STAC2, ASAP2, GPC4, KL, SEC14L3, SOCS3,
AGPAT3, ZNF600, MAP3K8, KATNAL1, PAG1, LMTK1, PTPRU, PPFIA4, EFS, U2AF1L4, LARP6, DNMT1, RAI14, CLIP3, SDCCAG8, MLEC, NTF4, NAA10, ARHGAP4, CHRND, PPP2R5E, BUD23, NYAP1, NANOS2, FBH1,
INSR, TTC9B, SLC15A1, TEAD2, GUCY1A2, HMX3, UNC119, ADRA1A, TMTC4, MPC2, SPATA31A3, GTF2IRD2B, PLEKHD1, CSGALNACT1, ZNFX1, SCGB3A1, HGSNAT, SUN1, SEMA4A, MUC1, EPOP, SLC38A10, TTC3, TBC1D24, FLT3,
SGSM2, FIGNL2, MXRA5, TIGD3, MATCAP1, TIMP1, ZYG11B, SCNN1G, CCNO, RNF130, PLEKHA5, MED15, KRT86, POLR2H, NACAD, SLC12A8, NAAA, CCDC71L, GRK2, RINL, OGFRL1, UBXN7, ADAMTSL3, ADAM11, S100A10,
XKR4, WWC2, MPPED2, TCERG1L, LIN7A, CYLD, CPA1, GLP1R, SLC37A2, LRP3, DOCK2, FMNL3, FHIP1A, HCN2, SPIRE1, HNF1B, SNX16, MRPL14, B3GNT9, ST14, TAF9B, MYLK, IFNL3, TRIM52, SIGLEC1,
RRBP1, KCNT2, PILRA, R3HDM2, ARHGAP26, PLEC, IRS1, ANKRD27, FBXL17, EFNB3, BARHL1, PITRM1, KCNA1, CDHR3, HOMER1, SLCO4A1, CXCL3, FBLN5, PICALM, ZNF469, ZDHHC14, MYBL1, FMN1, CCDC71, PLPP4,
KALRN, AAMDC, RADIL, EPS15L1, GPC2, NCCRP1, SULT1A2, VAV2, CBFA2T2, SUPT3H, KREMEN1, XRCC1, MTHFR, ZNF70, MAP2K3, KRT8, BCL3, ITPRIPL2, FOXI2, ERGIC1, CAPN5, MMP23B, DNAJC13, NUTF2, SH3PXD2A,
CC2D1B, IGF2R, CDC42EP2, LDLRAP1, SMC1A, ZNF316, FEM1C, ATP5PF, SLC25A17, COPRS, GNPNAT1, GDF15, DDIT3, ATP9B, SMPD3, RTL4, IGF2BP1, AFMID, GJD3, PWP2, HEATR6, CORO6, IDH2, TTC34, POMC,
EFR3B, CDIP1, SPINK2, EPN2, UBE2W, GATA6, CISH, ARHGDIA, SOX12, COL1A2, SMIM14, CHST12, GIT1, CYB5R3, CDK17, DMRTC1, CHCHD7, C1QL3, DMBX1, HOATZ, NEFM, PLCB3, CDC40, TMEM266, CSNK1G2,
SYNGR4, IGF2BP3, HNRNPDL, CEND1, CUL7, YWHAZ, SNX30, LMNB2, POTEM, POTEH, SYNGR2, PSMD2, MTA3, FAM86B2, FAM86B1, AMOT, HAND2, GNS, TBC1D30, ZCCHC2, LSM14B, SLC9A7, TMEM158, ITGB4, REEP1,
KCNT1, ZNF665, H2AX, EVI5L, SP5, IRX4, HRK, SSR1, UACA, GINM1, PCBD2, REL, GALNT10, DAZ3, DAZ1, ZFYVE21, PAPSS2, MBLAC2, PGGHG, LCA5L, NUCB2, BAZ1B, TSPAN9, MRPL40, METTL21A,
SYPL1, KLF15, NBPF10, BRI3BP, BTBD6, PTCH2, EIF4E1B, SNCB, XKR7, BRSK2, ANKS1A, PTPRR, CYFIP2, ANOS1, ACAP2, EOGT, HSP90AA1, KCNMA1, POLRMT, CITED4, FAM90A14, DAGLA, LDB2, CACNG6, VASP,
CNOT6, LRP12, ELOVL4, SEC61A2, TMCO1, ZFTRAF1, ALDH4A1, TLE7, PIP4K2B, IGFBP5, KCNA6, NDUFB11, TLCD2, UBE2O, PHPT1, RYK, PACS1, JOSD1, DOCK5, TNFRSF21, CEP19, LCAT, RAB11FIP2, C1QL1, FBXL3,
FBXW7, PCGF5, PAGR1, GNG3, ARHGEF3, GRIN2C, PDLIM1, CYP2W1, ARL2, PDZD7, PNMA1, NR4A1, SLC29A2, KIF19, STIMATE, STIMATE-MUSTN1, DSC3, EXOC2, DLGAP1, NLK, MYRF, FGF13, COL8A2, SETD3, IQSEC3,
PSENEN, HPDL, CAMKV, RHOV, BTG2, PRSS22, GSDME, KANTR, CPEB2, RTL8A, ACTA2, PIP4P2, OBSL1, CAMK2D, ATP2B1, RNF24, COX8C, RACGAP1, FBXO39, MACROD1, SLC29A1, PHF1, DISP3, DOCK7, KIAA1191,
ITPKC, PIP5K1C, SOCS6, MYL6, MOGAT2, S1PR2, CORIN, SYCE2, SAMTOR, NXPH4, TWIST1, CILP2, BICC1, BUB1B-PAK6, GPR26, SRSF2, HAS2, ACVR1B, TRANK1, BROX, GJD2, NR4A2, USF2, CACNA2D3, MAPK12,
TCIRG1, YBX3, PTPRS, SRR, CTDSP2, HDAC10, CRACDL, WASHC1, POGLUT3, MRTFA, MT1M, CRABP1, ZNF10, ARHGEF10L, FAM25G, WRAP73, STARD3, FTHL17, MCIDAS, TLCD3A, TMDD1, MAP2K2, KLHL9, ACSS1, PHKA2,
TMCC3, CDC42EP4, PKP4, DNASE1L2, GIPC1, ATP11A, SYTL4, H2AC11, TEX2, CYP26C1, AJUBA, ZNF775, CD24, OGDHL, AMELY, PCK2, ZBTB39, JADE3, PRKCZ, PPIE, BHLHE40, FAM168A, NKX1-1, GPR139, PER3,
SEMA3B, PPTC7, MTA1, CHPF, TRIM25, WWP2, INAFM2, SMYD4, ACTL6B, ATP7B, ALG11, ACTA1, NAT14, RAB21, DCLK1, KCNK7, FGFR1, STX16, SPTB, RHOC, VAV1, STAU1, ARMCX5-GPRASP2, OTUD4, PLCE1,
JAG1, NELL1, FKBP2, RAB11FIP4, SPMAP2L, VGLL3, RPL39L, PDE1B, ARID3C, SLC22A3, AGXT, PPM1H, KCNAB3, DCAF11, VEGFA, PRR33, B3GNT8, RAX2, VSIG2, TADA2A, PSMG2, TUBB3, NUDT16L1, ANKRD16, DRD5,
ADAM19, SCN4B, GABBR2, APOC2, CEMP1, EIF3A, GRK3, GPR180, TRAPPC1, CNTROB, TRMT2A, SSNA1, POLK, FZD5, TBX4, IER3, BPIFB3, ZNHIT1, DNAJB2, TRARG1, BCKDK, KRTAP10-1, KAT2A, ANKRD35, INTS4,
PROSER2, SLC12A2, ADPRS, PRDX2, DNAAF3, TSPAN31, ACTR5, STYXL1, SPRING1, GLIPR2, CLASP1, DCAF12L2, DCTD, PFKM, ABITRAM, KRTAP10-6, FLT4, ZNF414, TRIM7, SLC35G5, DNAJA1, APTX, DKKL1, TGFA, MAPK8IP1,
CYP26A1, CTSD, BLACAT1, KDM5A, ST20-MTHFS, LYSMD4, SDR16C5, SVBP, ZC3H4, EML4, MSX1, EHD4, MYO5A, ZNF385C, CHRNA5, ZNF641, RNASEH2A, MCUR1, FAM20C, MAP7, MIDN, KIF5C, KIF17, DACH1, MAP1S,
RAB35, FEZF2, RAB42, TRPC5, SLC9B1, NLGN1, TAB1, HOXB5, GK, PCBP3, NKIRAS1, TMEM214, CHST13, DMWD, STBD1, DCAF12L1, EGR2, DES, COA8, USP46, TNNT3, VCX2, FNDC11, ZDHHC3, SF3B6,
FBRSL1, SREBF2, SOCS1, DACT2, EDEM1, SBDS, ZFP62, FNIP1, ITSN1, GM2A, E2F1, RHOD, MRPL30, PITPNM3, HERC3, CERS3, UCK1, TEX14, IGBP1C, UBE2E1, ERC2, A4GALT, LMF1, WNK3, ARFGAP2,
MAGEF1, EPHA7, FITM2, ABCA3, SPMIP4, LARP1B, DNASE1L1, SPANXA2, DNAJB5, KCNH7, TLE6, MRGPRG, NAA35, HSD11B2, NDN, ANKRD17, LRMDA, PAX1, PPP1R1A, CCDC93, KCTD15, TMEM143, GCHFR, BAZ2A, MORC4,
RANBP3, RAPH1, FAM219A, TRMT10B, RHBDF2, TIAL1, PXDC1, MCEMP1, SLC26A1, SLC1A5, FAM78A, GJC2, CAVIN1, PLIN3, TBC1D9B, CHST8, MRGPRF, CPNE7, RGS17, FJX1, ACOXL, CYP4F22, TCF20, MAP3K7, SERGEF
